Gene list: Inositol-polyphosphate 5-Phosphatase Activity (GO:0004445)
Species: Homo sapiens
Database: Enrichr library GO Molecular Function 2026
Set type: genes annotated to a Gene Ontology molecular function
Resource: http://www.geneontology.org/

Genes (9):
- INPP5A (inositol polyphosphate-5-phosphatase A)
- INPP5B (inositol polyphosphate-5-phosphatase B)
- INPP5D (inositol polyphosphate-5-phosphatase D)
- INPP5E (inositol polyphosphate-5-phosphatase E)
- INPP5J (inositol polyphosphate-5-phosphatase J)
- INPPL1 (inositol polyphosphate phosphatase like 1)
- OCRL (OCRL inositol polyphosphate-5-phosphatase)
- SYNJ1 (synaptojanin 1)
- SYNJ2 (synaptojanin 2)
